GO term: positive regulation of spindle assembly
Species: Canis lupus familiaris
Database: Gene Ontology annotations
Description: Any process that activates or increases the frequency, rate or extent of spindle assembly.
Identifier: GO:1905832
Synonyms: positive regulation of bipolar spindle biosynthesis; positive regulation of bipolar spindle formation; positive regulation of spindle biosynthesis; positive regulation of spindle formation; up regulation of bipolar spindle biosynthesis; up regulation of bipolar spindle formation
Parent terms: is a positive regulation of cytoskeleton organization; is a positive regulation of cell cycle process; is a regulation of spindle assembly; is a positive regulation of organelle assembly
Regulates: positively regulates spindle assembly
Aspect: biological process
Evidence codes: IEA electronic annotation

Genes annotated directly: involved in, IEA (4):
DYNC1H1 MAPK15 NUMA1 SPAG5
